Organism: Homo sapiens
Source: GenCC gene-disease validity submissions

Genes (1):
- SOX4 (SRY-box transcription factor 4): strong (autosomal dominant, Ambry Genetics); moderate (autosomal dominant, Illumina) PMID:29079881 PMID:30661772; strong (autosomal dominant, Labcorp Genetics (formerly Invitae)) PMID:30661772; strong (autosomal dominant, PanelApp Australia) PMID:30661772; 1 more

Disease: Coffin-Siris syndrome 10
Identifier: MONDO:0032791
